# GOBP_RESPONSE_TO_LIGHT_STIMULUS

Organism: Mus musculus
Source: MSigDB 2026.2.Mm, GO biological process

response to light stimulus

Members (365):
Aanat, Abca7, Abcc8, Abcg2, Abl2, Actr5, Adam2, Adra1b, Agrp, Aipl1, Akt1, Akt2, Aldh3a1, Ap1s2, Apbb1, App, Aqp1, Arr3, Arrb1, Asic2, Atoh7, Atp1a2, Atp1a3, Atp8a2, Atr,
Atxn1, Aurkb, B4galt2, Bak1, Bax, Bbs10, Bcl2, Bcl3, Best1, Bhlhe40, Bmf, Braf, Brca2, Brsk1, Cabp1, Cabp2, Cabp4, Cabp5, Cacna1c, Cacna1e, Cacna1f, Cacna2d4, Cacnb4, Casp14, Casp3,
Casp7, Casp9, Cat, Ccar2, Ccdc66, Cck, Ccnd1, Cdk5, Cdkn1a, Cdkn2d, Cds2, Cep250, Cers1, Chrd, Chrnb2, Cirbp, Ckap5, Cnga3, Cngb1, Cntnap2, Cntnap3, Col6a1, Col6a2, Col6a3, Comt,
Cops9, Cpt1b, Crb1, Creb1, Crebbp, Crhr1, Crip1, Crtc1, Cry1, Cry2, Cryaa, Ctns, Cul4a, Cul4b, D7Ertd443e, Dbh, Dcdc2a, Dct, Dcun1d3, Ddb1, Ddb2, Ddhd2, Ddias, Deaf1, Dhx36,
Drd1, Drd2, Drd3, Drd5, Dsg1a, Dsg1b, Dsg1c, Dtl, Dusp1, Dynlrb1, E2f4, Egfr, Ei24, Eif2ak4, Eif2s1, Elane, Elk1, Ep300, Ercc1, Ercc2, Ercc3, Ercc4, Ercc5, Ercc6, Ercc8,
Ext1, Fbxl21, Fbxl3, Fbxw7, Fech, Fos, Foxb1, Frmpd1, Gh, Ghrl, Gja10, Gnat1, Gnat2, Gnat3, Gnb1, Gnb3, Gnb5, Gngt1, Gpr179, Gpr52, Gpr88, Gpsm2, Gpx1, Grin1, Grin2a,
Grk1, Grm6, Guca1a, Guca1b, Gucy2e, Gucy2f, H2ac25, Hif1a, Hmgcr, Hmgn1, Hoxa1, Hrh1, Hrh2, Htt, Hus1, Hyal1, Hyal2, Hyal3, Id2, Idua, Ift20, Iglon5, Il12a, Il12b, Ino80,
Irx6, Itgb1, Ivl, Jund, Kcnc1, Kdm1a, Kit, Kmt2a, Kras, Large1, Lcn2, Lrit1, Lrit3, Lrrn4, Map2k3, Map2k6, Map2k7, Map3k20, Map3k4, Map4k3, Mapk10, Mapk11, Mapk13, Mapk14, Mapk8,
Mapk9, Mc1r, Mdm2, Mecp2, Meis2, Men1, Mettl3, Mfap4, Mme, Mmp1b, Mmp2, Mmp3, Mmp9, Msh2, Msh6, mt-Nd3, Mta1, Mtor, Myo15a, N4bp1, Ndrg4, Nedd4, Neto1, Nf1, Nfatc4,
Nlgn3, Nlrp1a, Nlrp1b, Nmu, Noc2l, Nog, Npm1, Nps, Nptn, Npy, Nr2f6, Nscme3l, Nsmce3, Nts, Opn1mw, Opn1sw, Opn3, Opn4, Opn5, Parp1, Pbk, Pcare, Pclaf, Pcna, Pcp2,
Pde1b, Pde6b, Pde6c, Pde6d, Pde8b, Per1, Per2, Per3, Pianp, Pias1, Pierce1, Pik3r1, Pln, Pmaip1, Pml, Pold1, Pold3, Polh, Poli, Polk, Pparg, Ppid, Ppp1ca, Ppp1cb, Ppp1cc,
Ppp1r1b, Prcd, Primpol, Prkaa1, Prkcd, Prph2, Ptprk, Rad18, Rag1, Rbl2, Rbm4, Rbm4b, Rbp4, Rbx1, Rcvrn, Rdh13, Reep6, Rela, Rev1, Rgr, Rgs14, Rgs9, Rgs9bp, Rhbdd1, Rhno1,
Rho, Ric8a, Rnf168, Ro60, Rom1, Rp1, Rpain, Rpe65, Rpgr, Rrh, Ruvbl2, Scn11a, Sct, Sde2, Sdf4, Sema5a, Sema5b, Sgk1, Sik1, Sirt1, Sirt6, Slc1a2, Slc1a3, Slc24a1, Slc24a2,
Slc24a4, Slc4a10, Slc7a11, Smpd1, Sprtn, Stk11, Syngap1, Synpo, Tafa2, Tanc1, Timp1, Tipin, Tmem161a, Trex1, Triap1, Trim32, Trp53, Trp53i13, Trp53inp1, Trpm1, Ttc36, Tuba1a, Tulp1, Tyr, Uaca,
Ube2a, Ube2b, Ube4b, Usf1, Usp1, Usp2, Usp28, Uvssa, Wrn, Xpa, Xpc, Yy1, Zbtb1, Zranb3, Zzef1

Exact source: GO:0009416
